Organism: Mus musculus
Source: Alliance of Genome Resources disease annotations
Evidence codes: IEA electronic annotation

Associated genes (7):
- Atp4b (ATPase, H+/K+ exchanging, beta polypeptide): implicated via orthology, IEA based on ATP4B (Hsa)
- H2-Ab1 (histocompatibility 2, class II antigen A, beta 1): implicated via orthology, IEA based on HLA-DQB1 (Hsa)
- H2-Eb1 (histocompatibility 2, class II antigen E beta): implicated via orthology, IEA based on HLA-DRB1 (Hsa)
- H2-Eb2 (histocompatibility 2, class II antigen E beta2): implicated via orthology, IEA based on HLA-DRB1 (Hsa)
- Mir146 (microRNA 146): implicated via orthology, IEA based on MIR146A (Hsa)
- Pth (parathyroid hormone): marker via orthology, IEA based on PTH (Hsa)
- Ptpn11 (protein tyrosine phosphatase, non-receptor type 11): implicated via orthology, IEA based on PTPN11 (Hsa)

Disease: atrophic gastritis
GASTRITIS with atrophy of the GASTRIC MUCOSA, the GASTRIC PARIETAL CELLS, and the mucosal glands leading to ACHLORHYDRIA. Atrophic gastritis usually progresses from chronic gastritis.
Identifier: DOID:8929
Synonyms: gastric atrophy
Parent terms: is a gastritis
